Organism: Homo sapiens
Source: Harmonizome dataset GO Biological Process Annotations 2015
Set type: biological process

Genes (677):
FAM3B, PSMD9, HMGB1, GULP1, JAG2, GRK5, PSMB6, MAP3K10, BCL2L13, LY86, SPI1, ROCK1, MAP3K5, DAPL1, NGF, DSG3, EVA1A, HIP1, CDIP1, SATB1, TNFSF10, CASP8, NGB, E2F2, TNFRSF25,
DPF1, ZFAND6, DRAM2, PSMD6, PSMB7, PSMB8, DYNLL2, ERCC3, GLI3, PSME4, OCLN, KIT, PSME1, HIPK1, CASP6, AKTIP, RB1, MRPL41, CDKN1B, ACTC1, BIRC3, MRPS30, FNTA, PSMD10, DMPK,
CIDEA, IRF3, EI24, DNASE1L3, PRKCQ, CADM1, SFRP5, MTFP1, PPP3R1, ATM, RYBP, RASSF6, GRIK2, SIX3, MYC, DHCR24, PSMA1, BAX, PTPN6, LEF1, TRAF1, CLSPN, CDK11B, DFFA, TNFRSF10B,
SEMA3A, FADD, RPS27A, SMNDC1, CTNNBL1, ADAMTSL4, MAPT, PAK1, AIM2, DDIAS, CSRNP2, AHR, CIAPIN1, TNFRSF6B, BCL2L15, ZC3H8, RNF144B, GZMH, DBNL, SULF1, IFNA2, ELMO2, ESPL1, MAGEH1, FGFR2,
LAMP1, DNAJA3, PSMB1, G2E3, PAEP, CYLD, CRYAB, PSMD3, TNFAIP3, CD5L, DAB2, TP63, PSMD1, PSMD11, SH3KBP1, C6orf120, PRAME, NLRP3, CDKN2D, PDCD2, PACS2, PSMC1, USP17L2, HIPK3, PSMC5,
C1QBP, KRT18, PUF60, ELMO3, RBM5, NFKBIA, TNFRSF18, PRKCE, DRAM1, ZBTB16, VIM, DNASE1, DSG1, ASAH2, SLC5A11, PSEN1, BNIP3, HTT, CIB1, RPS6, MEF2C, LTBR, THOC6, BID, PSMB10,
DAXX, CAPN10, CDH1, TNFRSF10D, TMEM219, CFLAR, CARD6, CDK5, TCTN3, TNFRSF10C, ITGB2, ERCC2, BCAP31, GADD45B, MELK, TMEM102, APLP1, MECOM, IL1B, PPP1R15A, DSP, SLC25A6, TNF, KPNB1, DNM1L,
EPO, SLC75A1, VDAC1, BIRC8, TP53INP1, POLR2G, STK24, RPS6KB1, EBAG9, TOP1, CASP14, INPP5D, DIABLO, NMT1, RTN3, DLC1, PTK2B, CSNK2A2, SLIT3, USP17L1, PPARD, PEA15, BCL2L14, STPG1, PIK3CG,
PPP1R13L, ALOX15B, NOC2L, ECSCR, UBA52, MAPK14, NCF1, GADD45G, XAF1, TP53AIP1, GSN, MINDY3, PSMF1, PSMB5, AQP2, PLSCR1, YWHAG, PTEN, ALDOC, PRKCD, SUDS3, NUAK2, RIPK3, GDF6, NLRP1,
USP17L5, EFNA5, CITED1, PRF1, CDCA7, PPP2R2B, NFKB1, AREL1, H1-0, UBC, PSMA2, SPTAN1, LMTK1, ARF6, ARHGAP10, PSMA8, TAX1BP1, ZDHHC16, E2F1, IKBKG, RALB, ACIN1, JADE1, IL2RA, TPX2,
PSME3, C3orf38, EP300, STK17A, GLRX2, MAP3K8, CASP9, SHB, CAAP1, TRADD, MFN2, NEK6, DAPK2, BAD, CXCR4, TRAF5, TMEM214, MYO18A, SFN, PSMD4, PDCD1, CASP5, PIM3, DDX41, PAK5,
HRK, ZPR1, OPA1, TJP2, LRP5, CYCS, SHF, RHOB, SGMS1, EMC4, HINT2, CCN1, LITAF, SPIN2B, TNFRSF19, LGALS14, AVEN, CARD14, AIMP1, IL19, YWHAH, DNAAF10, EAF2, SLC5A8, PSMD7,
FAF1, UNC5D, CTSC, FAIM2, BEX2, ZMAT3, FAM162A, TRAF7, DAD1, TRAF2, GNGT1, PYGL, ATG4D, NME3, FASLG, TP53, IFNG, BUB1, POLB, IL6, GZMM, FAM32A, MIEN1, PSMB9, PAK2,
CTNNB1, KITLG, PGAM5, PSMD5, CIDEB, BCL2L11, BIRC6, STEAP3, BCL2, PSMB3, PSMD2, IL24, TMEM79, PLSCR3, CTSV, BMX, PPP2R1A, PSMC2, DAPK3, HAND2, DAB2IP, TOX3, ARHGEF6, BMF, BABAM2,
MAPK3, BIK, BCL2L1, CD2, RAD21, ZNF443, TNFRSF11B, CYFIP2, UBE2D3, PRKD1, BCAP29, GRAMD4, CASP1, CLC, POU4F3, XIAP, CHI3L1, RABEP1, APIP, PAK6, LIG4, TNFSF14, BCL10, PSMA5, NCKAP1,
PSMB2, PEG10, RASSF7, MLKL, CXCR3, IL1A, MAP3K7, PHLDA2, MAPK1, PSMA6, XBP1, CSRNP3, TLR2, PPID, MAP3K9, DPF2, TNFRSF9, YWHAQ, PSMC6, S100A14, TNS4, TRAF3, DSG2, API5, MAP2K6,
RMDN3, FAS, COL4A3, PLK5, EIF5A, GJB6, TMBIM4, IFT57, MAL, PSME2, ADAM15, GSDME, APP, PSMC3, BNIP1, NLRC4, NTN1, CASP4, HTATIP2, PSMA4, STK11, BOK, FAIM, TBX1, CASP10,
BLID, MAP1S, PTRH2, GAS1, TRAF3IP2, PSMA3, TGFBR2, MEF2A, NAE1, PLEKHF1, GPR65, YWHAZ, UNC13B, SIAH1, TNIP2, WNT7B, ROBO2, PYCARD, FGF8, UBE2Z, RYR2, ELMO1, LALBA, PPIF, MEF2D,
PLEC, SGK1, CIDEC, PRUNE2, TIAL1, NOX5, PSMC4, STK26, NTRK1, FOXO1, PIM1, PDCD7, STK17B, SCRIB, NOTCH1, KPNA1, YWHAE, PCSK9, JAK2, TFDP1, STK25, FGF4, RPS6KA2, LGALS16, RASSF5,
AKT1, BRCA1, UNC5C, SEMA6A, GAS2, TRAF4, FZD5, RTN4, IER3, KRT20, PAX3, PIGT, CD14, ADRA1A, TNFSF8, APAF1, MX1, SAP30BP, CDK1, ATCAY, KMT2A, GML, PMAIP1, PHLDA1, RRAGC,
MAP2K4, PSMD12, GREM1, NISCH, LMNB1, IL17A, ZC3H12A, SRA1, C1D, TAOK2, TSPO, KCNIP3, KLLN, CTSL, EDAR, DFFB, TRIM69, LGALS13, ITCH, RFK, DYNLL1, BIRC2, KRT8, IRF1, BAG1,
IGFBP3, RIPK1, BCLAF1, AIMP2, PRELID1, RNF216, ADORA2A, ERBB3, MTCH2, APC, PPP2CA, EPB41L3, DCC, MAGI3, CAPN3, STK4, GZMB, GADD45A, TGFBR1, GATAD2A, GNB1, ZSWIM2, ZNF385A, SH3GLB1, BCL7C,
RRAGA, NOD1, MAP3K1, NOA1, HMGB2, KIF1B, PRKDC, BAK1, ZFP36L1, KANK2, CDK11A, TNFRSF10A, DAPK1, PEG3, DOCK1, PSMB11, NUDT2, GHITM, YARS1, APBB1, PKN2, PSMA7, IAPP, PSMD8, C5AR1,
GAPDH, PTK2, BNIPL, YWHAB, ING4, PRKCB, EGLN3, NKX2-5, SLK, TRIM35, PLAGL1, PSMD13, ATG5, AIFM1, PAWR, CLPTM1L, MAPK8, TRIM39, USP17L3, NME6, SLC4A7, CASP7, PHLPP1, FEM1B, PDCD6IP,
PKM, TCIM, TNFSF9, KLF11, SHC4, ADRB1, STING1, LGALS1, SIX1, CLIC4, RIPK2, RPS3, CHIA, PDCL3, PLK3, FXR1, MAX, BRMS1, COMP, RTKN, PKP1, MZB1, BNIP2, PSMB4, DAP,
NOTCH2, RAF1, GJA1, TRAIP, ATN1, PPP2R1B, GZMA, CASP3, TCHP, LMNA, RHBDD1, FBXO10, UBB, GSDMA, SCN2A, CASP2, THOC1, DUSP22, CYP26B1, BBC3, PDE1B, CSRNP1, PPP3CC, MAP2K7, RNF130,
TJP1, STK3, ADD1, LTA, BFAR, AKT2, FAP, SLTM, PDCD4, STAT1, AXIN1, TNFRSF21, TIA1, CCAR1, TRPM7, CSE1L, SLIT2, PAK4, OGT, SEPTIN4, PSMD14, BUB1B, FKBP8, TNFAIP1, HCAR2,
RNF152, CKAP2

Gene list: programmed cell death
A process which begins when a cell receives an internal or external signal and activates a series of biochemical events (signaling pathway). The process ends with the death of the cell. (Gene Ontology, GO_0012501)
Link: http://amigo.geneontology.org/amigo/term/GO:0012501
